fungal infectious disease
Homo sapiens, Alliance of Genome Resources disease annotations

A disease by infectious agent that results in infection, has material basis in Fungi, which pass the resistance barriers of the human or animal body.

Identifier: DOID:1564
Synonyms: Fungal Disease; fungal diseases; Fungal Infection; fungal infections; Fungus Disease; Fungus Diseases
Parent terms: is a Bacterial Infections and Mycoses
Child terms with annotated genes: cutaneous mycosis (51); subcutaneous mycosis (2); systemic mycosis (101); infective endocarditis (1); osteomyelitis (9); cryptococcosis (4); Central Nervous System Fungal Infections (3); Zygomycosis (1); Fungal Lung Diseases (42); Invasive Fungal Infections (26); Pneumocystis Infections (8)
Evidence codes: IAGP association of genotype and phenotype; IEA electronic annotation; IEP expression pattern

Associated genes (13):
- CYP2C19 (cytochrome P450 family 2 subfamily C member 19): implicated, IAGP PMID:25239277; IAGP PMID:31222084
- HLA-DRB4 (major histocompatibility complex, class II, DR beta 4): marker via orthology, IEA based on RT1-Db1 (Rno)
- CCL20 (C-C motif chemokine ligand 20): marker, IEP PMID:22287435
- HLA-DRB1 (major histocompatibility complex, class II, DR beta 1): marker via orthology, IEA based on RT1-Db1 (Rno)
- TLR2 (toll like receptor 2): marker via orthology, IEA based on Tlr2 (Rno)
- HLA-DRB5 (major histocompatibility complex, class II, DR beta 5): marker via orthology, IEA based on RT1-Db1 (Rno)
- HLA-DRB3 (major histocompatibility complex, class II, DR beta 3): marker via orthology, IEA based on RT1-Db1 (Rno)
- CCL2 (C-C motif chemokine ligand 2): marker, IEP PMID:22287435
- MBL2 (mannose binding lectin 2): implicated, IAGP PMID:24886325
- CCR6 (C-C motif chemokine receptor 6): marker, IEP PMID:22287435
- TLR4 (toll like receptor 4): marker via orthology, IEA based on Tlr4 (Rno)
- CCR2 (C-C motif chemokine receptor 2): marker, IEP PMID:22287435
- PTX3 (pentraxin 3): implicated, IAGP PMID:30275011

Further genes annotated to more specific terms (101):
- ADA (adenosine deaminase)
- AGER (advanced glycosylation end-product specific receptor)
- ANP32A (acidic nuclear phosphoprotein 32 family member A)
- ANP32B (acidic nuclear phosphoprotein 32 family member B)
- ANP32CP (acidic nuclear phosphoprotein 32 family member C, pseudogene)
- ANP32D (acidic nuclear phosphoprotein 32 family member D)
- ANP32E (acidic nuclear phosphoprotein 32 family member E)
- ARF6 (ARF GTPase 6)
- ARPC5 (actin related protein 2/3 complex subunit 5)
- ARPC5L (actin related protein 2/3 complex subunit 5 like)
- AZIN1 (antizyme inhibitor 1)
- BPI (bactericidal permeability increasing protein)
- C3 (complement C3)
- CCL17 (C-C motif chemokine ligand 17)
- CCT2 (chaperonin containing TCP1 subunit 2)
- CD209 (CD209 molecule)
- CD274 (CD274 molecule)
- CFB (complement factor B)
- CFTR (CF transmembrane conductance regulator)
- CHIA (chitinase acidic)
- CHIT1 (chitinase 1)
- CLEC1A (C-type lectin domain family 1 member A)
- CLEC7A (C-type lectin domain containing 7A)
- COMT (catechol-O-methyltransferase)
- CRP (C-reactive protein)
- CSF2 (colony stimulating factor 2)
- CXCL8 (C-X-C motif chemokine ligand 8)
- CXCR3 (C-X-C motif chemokine receptor 3)
- DENND1B (DENN domain containing 1B)
- DHX36 (DEAH-box helicase 36)
- EIF4E (eukaryotic translation initiation factor 4E)
- EIF4E1B (eukaryotic translation initiation factor 4E family member 1B)
- ELOA (elongin A)
- ELOA2 (elongin A2)
- FGF2 (fibroblast growth factor 2)
- FTH1 (ferritin heavy chain 1)
- FTH1P19 (ferritin heavy chain 1 pseudogene 19)
- FTHL17 (ferritin heavy chain like 17)
- FTL (ferritin light chain)
- FTMT (ferritin mitochondrial)
- FUT3 (fucosyltransferase 3 (Lewis blood group))
- FUT4 (fucosyltransferase 4)
- FUT5 (fucosyltransferase 5)
- FUT6 (fucosyltransferase 6)
- FUT7 (fucosyltransferase 7)
- FUT9 (fucosyltransferase 9)
- GC (GC vitamin D binding protein)
- HBB (hemoglobin subunit beta)
- HHEX (hematopoietically expressed homeobox)
- HLA-B (major histocompatibility complex, class I, B)
- HLA-DQB1 (major histocompatibility complex, class II, DQ beta 1)
- HLA-DQB2 (major histocompatibility complex, class II, DQ beta 2)
- IGHE (immunoglobulin heavy constant epsilon)
- IL15 (interleukin 15)
- IL17F (interleukin 17F)
- IL17RA (interleukin 17 receptor A)
- IL17RC (interleukin 17 receptor C)
- IL18 (interleukin 18)
- IL1A (interleukin 1 alpha)
- IL1B (interleukin 1 beta)
- IL1R1 (interleukin 1 receptor type 1)
- IL1RN (interleukin 1 receptor antagonist)
- IL32 (interleukin 32)
- IL33 (interleukin 33)
- IL33R (interleukin 33 receptor)
- IL37 (interleukin 37)
- ITIH4 (inter-alpha-trypsin inhibitor heavy chain 4)
- LBP (lipopolysaccharide binding protein)
- LPIN2 (lipin 2)
- LTF (lactotransferrin)
- MAPK8 (mitogen-activated protein kinase 8)
- MUC1 (mucin 1, cell surface associated)
- NOS2 (nitric oxide synthase 2)
- NUP43 (nucleoporin 43)
- PDCD1 (programmed cell death 1)
- PLAT (plasminogen activator, tissue type)
- PRKD1 (protein kinase D1)
- PRKD2 (protein kinase D2)
- PRKD3 (protein kinase D3)
- PSTPIP2 (proline-serine-threonine phosphatase interacting protein 2)
- PTGDR2 (prostaglandin D2 receptor 2)
- RELA (RELA proto-oncogene, NF-kB subunit)
- RRAGC (Ras related GTP binding C)
- RRAGD (Ras related GTP binding D)
- S100B (S100 calcium binding protein B)
- SDHAF4 (succinate dehydrogenase complex assembly factor 4)
- SEC13 (SEC13 homolog, nuclear pore and COPII component)
- SKP1 (S-phase kinase associated protein 1)
- SMAP1 (small ArfGAP 1)
- SMAP2 (small ArfGAP2)
- SMARCE1 (SWI/SNF related BAF chromatin remodeling complex subunit E1)
- STAT1 (signal transducer and activator of transcription 1)
- TLR1 (toll like receptor 1)
- TLR6 (toll like receptor 6)
- TLR9 (toll like receptor 9)
- TNF (tumor necrosis factor)
- TNFRSF1A (TNF receptor superfamily member 1A)
- TRAF3IP2 (TRAF3 interacting protein 2)
- TRMT6 (tRNA methyltransferase 6 non-catalytic subunit)
- UBXN4 (UBX domain protein 4)
- VEGFA (vascular endothelial growth factor A)
